# Free fatty acids regulate insulin secretion

Organism: Homo sapiens
Source: miEAA, miRPathDB Reactome mature

microRNAs (2):
- hsa-miR-26a-1-3p
- hsa-miR-448
